Venezuelan equine encephalitis
Homo sapiens, Enrichr library Rare Diseases AutoRIF ARCHS4 Predictions

Set type: genes associated with a disease
Resource: https://amp.pharm.mssm.edu/geneshot/

Genes (200):
ABTB1, ACSL1, ADA2, ADAM8, ADGRE2, ADGRE5, ALOX5, AOAH, AP5B1, APOBEC3A, APOBR, APOL3, APOL6, AQP9, ARAP1, ARHGAP27, ARHGAP30, ARHGAP45, ARRB2, BCL3, C5AR1, CASP5, CCR1, CCR5, CD4,
CD53, CD68, CDC42SE1, CEBPB, CHST15, CLEC4E, CMPK2, CORO1A, CSF2RB, CSK, CTSS, CTSZ, CYBA, CYBB, CYTH1, CYTH4, DDX60L, DHX58, DOCK2, DTX3L, EFHD2, EHBP1L1, EHD1, ELF4, ELL,
EMILIN2, EPSTI1, EVI2B, FCGR3A, FCGRT, FGR, FMNL1, FPR1, FPR2, GBP2, GLT1D1, GMIP, GNAI2, GPSM3, GRK2, GRN, HCK, HCLS1, HELZ2, HK3, HLA-A, HLA-B, HLA-C, HLA-E, IFI35,
IFIH1, IFIT2, IFIT3, IFNGR2, IL10RA, IL17RA, IL6R, IRF1, IRF5, IRF7, IRF9, ITGAX, KIAA0040, LAP3, LAPTM5, LCP1, LCP2, LGALS9, LILRA6, LILRB1, LILRB2, LILRB3, LILRB4, LITAF, LRRC25,
LSP1, LYN, MAN2B1, MGAT1, MPEG1, MX1, MX2, MYD88, MYO1F, MYO1G, MYO9B, N4BP1, NADK, NBEAL2, NCF1, NCF1B, NCF1C, NCF2, NCF4, NFAM1, NFKB2, NINJ1, NLRC5, NOD2, OAS1,
OAS2, OAS3, OASL, OGFR, OSCAR, PARP10, PARP12, PARP14, PIK3AP1, PIK3CD, PIK3R5, PILRA, PLCB2, PLEKHO1, PLEKHO2, PPM1M, PPP1R18, PRKCD, PTAFR, PTPN6, RASSF5, RELB, RHOG, RIN3, RNF149,
RNF19B, RPS6KA1, RSAD2, SAMD9, SBNO2, SECTM1, SELPLG, SH3BP1, SHFL, SIGLEC1, SIGLEC5, SIGLEC9, SIRPA, SLC15A3, SLC43A2, SMAP2, SPI1, SQOR, STAT6, STK40, STX11, STXBP2, TAP1, TCIRG1, TFEB,
TGFB1, THEMIS2, TLR2, TLR4, TLR8, TMEM127, TNFAIP2, TNFRSF14, TNFRSF1B, TNFSF10, TNIP1, TOM1, TRAF1, TRIM22, TRIM25, TYMP, UNC93B1, VASP, VAV1, VSIR, WAS, WIPF1, ZC3H12A, ZDHHC18, ZNFX1
